Gene list: poly(U) RNA binding (GO:0008266)
Species: Caenorhabditis elegans
Database: WormEnrichr library Coexpression Predicted GO Molecular Function 2018
Set type: genes predicted for the term from their co-expression with genes already linked to it

Genes (200):
puf-9, unc-73, nhr-25, lat-1, sli-1, ttyh-1, ceh-27, klp-20, kin-20, ebp-1, ima-3, lin-17, aex-3, rhgf-2, mig-15, let-19, dot-1.1, ark-1, mig-10, pkn-1, sup-26, let-60, nhl-2, egl-27, hda-4,
cdc-25.2, snrp-200, aat-3, ama-1, spk-1, osg-1, che-3, csk-1, ver-3, unc-116, sop-2, syd-1, unc-5, sor-1, dpy-27, ceh-48, cht-1, sca-1, F43B10.1, phm-2, ptrn-1, alr-1, sup-12, alg-2, blmp-1,
skn-1, pdi-2, unc-51, snf-1, gck-4, pha-4, hpo-11, let-413, tlk-1, myrf-2, syg-2, let-526, B0198.3, sad-1, src-1, unc-115, asd-2, lin-14, rpm-1, ceh-44, hmp-1, cdc-14, rga-9, rgl-1, twk-11,
rga-4, kin-19, mel-11, unc-2, C24A8.6, ceh-32, aqp-2, C17H11.6, set-16, egl-19, elt-1, sdc-3, rrc-1, tub-2, gex-2, peb-1, dyn-1, tmc-2, stau-1, syd-2, ptp-3, wnk-1, mbk-2, nsy-1, dlg-1,
lin-10, epc-1, rho-1, pbrm-1, inx-1, tsp-14, atf-2, ttx-1, lsy-12, kpc-1, vab-10, Y67D8C.9, nsy-4, madd-2, hst-3.2, mec-8, hsp-3, ebax-1, siah-1, cpt-1, klc-2, unc-16, magi-1, max-2, par-1,
cst-2, alg-1, grdn-1, inx-3, zfh-2, lgl-1, zfp-1, ceh-36, nhr-3, cfz-2, atf-6, F14B4.1, pros-1, pop-1, ntl-4, F26A10.2, sea-2, pat-9, unc-53, R09E10.5, chd-3, eps-8, F47G4.4, efn-4, dep-1,
mapk-15, syd-9, egl-30, dgk-1, eya-1, pmk-1, exc-4, csnk-1, vab-1, ceh-20, pac-1, ldb-1, cam-1, let-418, mep-1, egl-46, ssl-1, dnbp-1, lit-1, cbp-1, atgp-1, hbl-1, slo-1, hrpa-1, cfi-1,
tbc-13, daf-3, vab-15, sma-9, gsk-3, goa-1, pptr-1, pqn-80, dsh-1, daf-19, gap-2, sam-10, rga-2, set-26, jmjd-3.1, rab-11.1, egl-44, etr-1, eef-1A.2, sqd-1, nab-1, gid-2, gsp-2, grh-1, plx-1
